OMC-1
Homo sapiens, Harmonizome dataset GDSC Cell Line Gene Expression Profiles

A immortal human uterine cervix-derived cell line cell that has the characteristics: Japanese cervix squamous cell carcinoma. Once said TA-4 positive. (Cell Line Ontology, CLO_0050939)

Set type: cell line
Association: gene-cell line associations by differential expression of gene across cell lines
Measurement: gene expression by microarray

High expression (424):
ZBTB11, ZRSR2, LAMTOR3, ZBTB43, WDR37, TRIM23, CDK7, JMJD6, COQ10B, OSBP, FOXO3, RBM39, IL1RN, MED6, AP1G1, ZNF750, UBE2B, WDR33, COPS2, PIGL, ACBD3, BAG3, GTF2B, IL36G, CLK3,
SRP54, RNF39, HBP1, MXD1, UTP6, SEC24B, GGNBP2, ALKBH1, MNT, ANKHD1, IDI1, OVOL1, PI4K2A, MRPL18, CDC23, KDELR2, GPR107, KLHL7, POLR2C, PPP2R2A, GOLGA2, DDX24, TBC1D15, TCP1, USP14,
NXF1, ANAPC10, ADIPOR1, TFB2M, ARFGAP3, TAF5, ARIH1, MKRN1, UBE2G1, PIGA, CWC25, NDEL1, PARP2, DCTN5, EEIG1, GAPVD1, SMNDC1, GOLT1B, GTF3C3, RAB6A, GALR2, PPP2CA, ZFP36, NXT1, NUDT21,
ODF2, DNAJB9, UPF2, ZNRD2, PER1, BCL2L2, GOT1, EXOC3, YTHDC1, ATP6V1D, SNIP1, FUBP3, SF3B1, SNW1, SCNM1, DUSP5, IKZF5, SEC23A, ARF4, VDAC2, PFKFB2, PSMC6, NRBF2, IRF6, YTHDF3,
DIS3, DLGAP4, HOXD12, PELO, LTN1, YTHDF1, SH3GLB1, LCMT1, CSTB, WDR55, CYP27B1, GTF3C4, KHDC4, DSG3, ATG14, YIPF2, UBE2M, WAPL, CLINT1, RIOK3, PJA2, ZNF212, SEC24A, TMSB4Y, VPS4B,
CRY2, TMEM38B, SRPRA, KCTD5, KAT5, FKBP6, FEM1C, ITCH, CRIPT, BCL2L11, SLBP, ABHD10, ORC4, SLC35A2, BRF2, NEU1, DXO, RINT1, TMEM11, CCNL1, CDKN1A, RWDD1, MRPS22, KRT16, KLHL28,
HNRNPDL, NR4A2, FAM8A1, TMEM40, HNRNPC, SAR1B, SMURF1, CCDC28A, RCOR1, TNKS2, SPRR2B, SMAD4, DNAJB6, HERPUD1, PSMD12, OSBPL2, SCML1, MPHOSPH10, ABI1, ZNF143, CA7, TRMT112, KIAA1614, MMUT, ATG3,
RAB1A, PLCXD1, SLC12A6, SERINC1, BHLHE40, KRT10, BAG4, GUCA1B, EEF1AKMT3, MAPK6, RMND5A, THBD, SDHD, KDM6A, MINDY2, SEC16A, AIMP1, ARF6, SC5D, SPRR1A, G3BP2, HSPB1, GBF1, PHF1, NECTIN1,
WDR45B, PIK3C2A, LMTK2, NECTIN2, LOC390998, PGAM2, CPEB3, GORASP2, PCNP, SMU1, PPIF, MRPL49, FASTKD5, PPIG, FZD10, MAP1LC3B, PDCD1, ZNF394, CDK9, H2BC5, SPAG9, COPS4, POLR2J2, SF3B2, TSN,
AHCTF1, CYLD, SAFB2, KCMF1, ALOX12, SRCAP, GOLPH3L, PGLYRP4, GNL2, DERL1, PCBP1, NOD2, UBE2D3, TFG, DDX3X, MAP2K1, MAP3K9, FNBP4, BRD2, STX12, KDM3A, ATXN3, ZFPL1, CLK1, RNF103,
EDC3, CCNH, MARCHF5, H2BC4, MECP2, GALNT3, ZC3H15, RAB5B, RABGEF1, CAMSAP1, PPBPP2, RCE1, MAP3K7, KLHL11, MTOR, TMEM87A, H2BC11, YKT6, RBM7, USP15, ULK1, ADM, CDC37L1, GLUD1, DNAJB2,
MMP27, POLR2B, HSPA5, RALA, PUM1, PPP1R15A, RNMT, SAR1A, MORC3, PDHX, BDKRB1, H2BC7, CLCA4, LRRC42, MED27, F11R, YOD1, DAD1, KDM5B, ZC3H11A, NOTCH1, SLC3A2, ZNF331, HLA-DQB2, EIF4ENIF1,
SPRR1B, GOLGA5, STRAP, H2BC6, TMEM51, SBNO1, MSMO1, SLC20A1, PIKFYVE, CLN8, PPM1A, DNASE1L1, IL23A, DCAF13, SEC31A, RNF111, PIP5K1A, CDR2, PPP2CB, COPB1, IL36RN, COPA, TFIP11, LGALS7, NCK1,
YIPF5, RAC1, SH3YL1, RRAGC, MTF1, SEC22A, GLRX5, S100A14, H2BC10, TJP2, ARL8B, PRDX6, LAMB3, GSK3B, REEP4, MICA, KLHL21, DDIT3, H2BC9, KRT3, ZSWIM8, RBM34, SPATA2, ZNF550, CIAO2B,
OXT, CKS2, SUPV3L1, PIK3R4, POU4F3, SERPINB7, PKP1, TMEM184C, BTBD7, SERP1, INSIG2, CACNA1F, SERPINB5, RYR1, TBX5, TNPO3, PTAFR, AHDC1, MIA3, SIK1, DOLPP1, MBIP, WIPI2, CHMP5, GLUD2,
DNAJC3, GTF2E2, EIF2B2, HNRNPF, UBA6, CCDC9, SLC39A7, NDUFA10, MLF1, SLC39A2, H1-2, H3-3B, USP29, CCDC59, FIP1L1, CIB1, CDK5RAP1, NMT1, GAR1, CLDND1, DDIT4, NFKBIA, IFT20, PRKCZ, SLC19A2,
S100A8, ABHD4, KRT14, ZNF263, AMELX, UTP11, SCD, RBBP5, NUP214, NUP58, PFDN2, SCAF8, PLK3, SART3, LILRA1, SEC23IP, TRIM13, EXD2, BAIAP2L2, RGS12, TRIM29, LEMD3, RNF38, FAT2

Low expression (668):
TGFBRAP1 GATB PGAP6 SNX17 EXOC7 ALG8 SNF8 GTF2H4 MRPL23 HMBS ERCC8 REXO4 ADAT1 TIMM13 PFAS COMMD4 ARPC4 MPV17 FUT8 SCLY UROS VPS13B DUT TTC27 RNASEH1
NDST2 SDAD1 DNAJC11 PTCD3 CIAO1 PREB BABAM2 PHB1 KIAA0586 LARS2 ICE2 ALG6 HEATR3 THOP1 FBXO9 VPS52 GTF3A HEMK1 TADA3 MTCH2 SLC5A6 IFT70A PHTF1 HNRNPAB BUD23
DAZAP1 LOC155060 MRPS7 PMVK MRPS18A MBD3 TYW2 RFC5 STOML1 MRTFB TMEM177 RUFY1 AP2M1 ENSA GLT8D1 KCTD13 FIS1 VPS13C TBL2 GTF3C2 MED1 ITGB1BP1 BBS9 SLC30A9 CTPS1
B4GALT2 DYNC2I1 MAT2A ZNF764 WDR3 ACACA HSD17B10 R3HDM1 ZMYM3 DENR B4GALT7 POLR2L GMPPB TCTA THTPA ZMYM4 SIRT5 AKAP1 MEGF9 DROSHA TEX261 NOP16 TGOLN2 STAG1 EBNA1BP2
TBC1D9B LSG1 MRPL40 ZMYND8 RRS1 PSME3 RUVBL1 FASTKD3 PPP3CB CCDC90B MAPK9 TADA2A OGG1 NDUFA3 TRIM27 TARDBP CDS2 PRKDC DDX56 WASHC5 UQCR11 PDIA6 MRPL57 NADK EMG1
DCTPP1 TIMM10 CIRBP POLR2E PIN4 RDH14 MSRB1 ROCK2 SMYD3 BRCA1 BYSL LRCH3 MTG1 NAA40 CAD RXYLT1 TELO2 FAM86C1P APRT TOP2B RNF123 RFXANK TBC1D5 SF3B3 WDR77
CILK1 PIGV TMEM160 HPCAL1 FKBP1A TTF2 ACADM AIMP2 CITED2 CUEDC2 BRCC3 XPA LSM6 PTDSS1 TATDN2 PRPF31 SPDL1 TIMM8B RABEPK ANP32A THADA NME1 TWNK GPSM2 UTP14C
FRAT1 CISD1 NCOA1 POGZ PSMD2 MYBBP1A RPS6KA5 PDE1C PTCD2 NASP EIPR1 POLR2H PKD2 ERAL1 DCTN1 POLR3K SCMH1 PCMTD2 CTNS INHBC AP4M1 CSPP1 TUBG1 ATR G6PC3
UPF3A SEH1L EIF4G1 CDC7 THYN1 ZNF189 KLHDC4 KRT8P12 MTX1 SLC35E2A WDR70 MPG RANBP6 MRM1 SDHC YWHAB CDK4 HS2ST1 VPS28 IKBKE TRAPPC12 INTS9 DDX10 YWHAQ PUS7
TMBIM4 DRC8 DCUN1D1 NONO COQ2 HNRNPA2B1 SLC35E3 POP5 FBXL14 HDAC4 CTDSP1 PFDN6 ITPA STARD7 DTX3 WDR5B COA4 ACTR1B THOC7 CENPM RBM15B EIF2B5 MCM6 IFT38 GALT
PEX11B TRNAU1AP CHD1L NSD1 KIDINS220 SLC25A15 IRAK4 CDK12 RPL26L1 TAF1C GRK6 MRPL12 JAM3 FTSJ3 HSD17B11 SLC25A13 R3HCC1 RAD51D PRMT1 MECR INVS HIRIP3 TBCC PLEKHJ1 ZZZ3
PATZ1 DNAI7 MAZ RNF121 DECR2 AMACR VGLL4 CRYZL1 ARFGAP2 NDUFA8 VARS1 EXOSC2 SCAP GAPDH DCUN1D4 LSM4 MUM1 KLHL23 MRPL11 MAP2K5 TRMT13 STK25 TUBGCP2 EID1 MRPS11
GEMIN8 METTL1 SHARPIN L3MBTL1 TRAK2 RHOBTB2 SUPT7L SMYD2 FAHD2A GBE1 POP1 GPD1L MMP24 DARS1 SGPL1 NBN TRAPPC2L PDSS2 PRMT3 RIC8A SMARCC2 STMN1 COPS6 CANX FKTN
FLOT2 SMARCC1 MMACHC UBE2E1 ANKRD26 LTBP2 YTHDC2 FARS2 IFNAR1 HMGB1 LRBA PIGF NLE1 ANKRD36B CSTF3 NFU1 MRPL46 FANCF SEPTIN6 SEPHS1 VPS8 ERLIN2 CD320 SHLD2 PDAP1
TGIF2 EBAG9 CCDC86 PIK3R1 SNUPN ZNF669 TXNRD2 GRWD1 HADHA AASDHPPT BCKDK MRPS33 NAE1 SLC19A1 DCLRE1A FIBP DUSP14 PPM1B GSS BCAS3 DFFA PXMP2 TACO1 RCL1 DENND1A
IVD SECISBP2 MAST3 OR7E37P RMND5B IFI35 TMEM97 PAICS CREB3L2 VAMP1 TUBA1B USP13 PIGC LYRM2 TAF15 SIGMAR1 LCMT2 NOL8 PIP4K2B POP4 THOC6 THBS3 GINS1 GTF2H1 NEK1
TERF1 MSX2 ZNF395 NOC3L AP2A2 TRIM33 SLC66A1 NR1H3 STRADA IFRD2 TRMU MPHOSPH9 NOP56 HDHD5 PPIB PCYT2 PAFAH2 ADCK2 DET1 TTC12 TCF4 MCM3 DEAF1 LMNB1 DUS2
LIPA EIF4G3 PTPN11 ANXA6 ASPM MCM5 MAGI2 YEATS4 MBTD1 CDIPT EIF2AK2 SMARCAL1 CAT TRIM66 ESYT1 NISCH SOX2 ZNF304 RSU1 HMGN5 GPS1 CPSF4 UMPS ASIC3 LZTR1
VWA5A ABCF2 SRI FMO5 ZNF236 AAAS TRIM52 CCDC51 MAPKAPK3 PPP6R2 GRIA1 COPS7B PYCR3 RGL1 GPN1 TMEM161A STAU2 RFX5 DRG2 DEPTOR LPIN1 TRIM32 BRCA2 APEH OGT
NCBP2 PAFAH1B3 KIF25 SSX2IP GYS1 UBE3C TBCCD1 FEZ2 LMBR1L HNRNPA1 CSTF2T WARS2 SPIDR WDR25 MED16 DUS1L CCT5 RNASEH2A VPS33B HSDL2 NDUFA7 COX11 PAQR4 PRR3 PRMT7
IPO8 PEX10 BMI1 POLD2 CENPB CENPA KIF15 POLA2 HIRA SRA1 ZNF443 RNF24 SPA17 MTMR1 PRDM4 SZT2 SAXO6 UROD MSL3 PEX7 FADD QRICH1 ABR MYO9A MRPS27
SLC25A12 ITPR2 DHX16 BBS1 QDPR TRAPPC6A SLC25A23 ATRX VPS41 TRAF3 AMT MTIF2 FANCL EHBP1 ZNF134 MRPL24 HP WDR45 POMGNT1 MAN2B2 UBA3 COMMD9 SARS1 MSRB2 DRC4
ALKBH4 GAMT MAP2K6 GEMIN4 YEATS2 MTRF1 TTC31 SENP5 NUP62 MUTYH ZNF268 PCTP PEPD IGFLR1 EPS15 DMXL2 EMC1 LANCL1 PKIG CYB561D2 EXTL2 TBCD F2R OXSM SGSM2
PLCB3 COMT SPG11 COA3 SRM NAGLU TUBA1A TNK2 TRIM68 SLC25A38 MGC12488 CENPS SLC33A1 DHX30 SFXN1 PYHIN1 PSMB7 MICU2 ZNF75D MSH3 ZNF500 LANCL2 LTBP1 SEPTIN2 FUZ
ZWINT PITRM1 ACY1 HIGD1A UBE2D4 TRDMT1 ARHGAP11A HIBCH NDUFB7 ASXL2 MAPRE3 MPHOSPH8 ALAD ABHD14A ICMT SEC22B RBM3 NUDT3 AKAP11 ADAM21 ZDHHC3 MRPL28 GALNT1 RPN2 LDHA
ATP6V0E2 F8A1 RNFT2 PCBP4 ARMC7 GLCE ZNF324B ZNF180 NEIL3 DRC9 ZKSCAN3 VPS39 GMPPA CHD3 PSIP1 UBR5 NAP1L4 PNKP ZDHHC4 ATXN10 API5 GAS7 UBE3B CLCC1 CDK5
MARCHF8 SIRT3 ADSL ATP13A3 SSBP1 ZXDC PSME3IP1 EXOG SERBP1 TLE5 MOCS2 DCLRE1C UBE2G2 ZNF195 PIN1 ZNF696 PIH1D1 TAPBPL
